Organism: Homo sapiens
Source: DIANA-TarBase v9

Targets supported by HITS-CLIP (258):
ADAM23, AHI1, AMER2, ANKFY1, ANKRD12, ANKRD46, AQP4, ARFGEF2, ARHGAP20, ARHGAP26, ARHGAP29, ASTN1, ATP7A, ATR, BAG6, BCAN, BCAS1, BMP2K, BMPR1B, BMPR2, C18orf32, C7orf25, C8orf34, C9orf72, CAB39L,
CADPS2, CAMK4, CAMKK1, CAV1, CCDC28A, CCDC88A, CDK6, CLCN5, CLPX, CNDP1, COG3, COL14A1, COL4A5, COMMD9, CRIM1, CRNKL1, CRY1, CRYBG3, CTNND2, CYRIA, DCAF12L2, DCLK1, DCUN1D1, DDX3Y, DENND5B,
DLG2, DNAJC21, DNAJC6, DOCK4, DRAM2, DST, DTX3, DUSP7, DYNC1H1, DYNC1I1, EIF4A2, ELP1, ELP4, ENOSF1, ENSG00000256566, ENSG00000256646, ENSG00000268083, ENSG00000272410, ENSG00000272772, ENSG00000273398, ENSG00000288683, EXOC5, FAM13B, FAM199X, FARP2,
FBXO11, FBXO34, FBXW11, FGD6, FIG4, FLT1, FN1, FOXN2, FOXO4, FST, GBF1, GIGYF2, GJB6, GNPTAB, GOLGA4, GPATCH3, GPM6A, GPNMB, GPR34, GPRC5B, GRIA4, GRIN2A, GRK4, GTF2A1, HDAC5,
HIVEP2, HMGA2, HYCC2, INTU, IPO8, ITGAV, KBTBD2, KBTBD6, KCTD12, KIF1B, KIF3B, KLF15, KLHL27, KPNA4, LAMC1, LARP6, LMBRD2, LPAR1, LRP12, LRP1B, LRP2, MAP1B, MAP1LC3A, MAPT, MAST3,
MEDAG, MMP16, MTURN, MYLK, MYO16, MYO5A, NCDN, NDFIP1, NECAB1, NEO1, NEUROD6, NFAT5, NFATC3, NFIB, NGLY1, NIPAL3, NIPSNAP3B, NKAPD1, NKD2, NOL9, NPAT, NRIP1, NRN1, NRXN3, NTN4,
NWD2, OSCP1, PDE10A, PDK4, PEX5L, PIAS1, PIGQ, PJA2, PLPBP, PMP2, PODXL, PPFIBP1, PPIL6, PPIP5K2, PRIM1, PTAR1, PTPN4, PTPN9, PXMP4, RAB4A, RAD54L2, RALGAPB, RAPGEF5, RASA2, RASAL1,
RBM5, RELN, RIPOR1, RO60, RORB, RPL17-C18orf32, SATB1, SATB2, SBNO1, SCN8A, SENP1, SESN3, SH3GL3, SH3GLB1, SLC16A1, SLC1A3, SLC1A4, SLC20A1, SLC24A2, SLC2A12, SLC30A1, SLC30A9, SLC35F1, SLC4A10, SLC4A7,
SLU7, SMAD1, SMG1, SMG6, SNRPN, SNURF, SNX13, SPOCK1, SPTBN2, ST6GALNAC3, ST8SIA4, SUV39H2, SYNE1, TATDN2, TENM2, THBS1, TMEM245, TMEM248, TMPRSS7, TMTC3, TNKS2, TNRC6B, TPP1, TPP2, TRHDE,
TRIB1, TRRAP, TTC28, TTLL7, TTN, TUBA8, TUBGCP4, UCHL1, UGCG, USP4, VCAN, VPS13C, VPS39, WBP4, WDFY3, WNK3, WRAP53, XRN1, YPEL5, ZBTB11, ZBTB20, ZBTB33, ZBTB5, ZDHHC23, ZFAND5,
ZFYVE16, ZMAT5, ZMPSTE24, ZMYM2, ZNF318, ZNF532, ZNF623, ZNRF3

Targets supported by HITS-CLIP, sRNA-Seq (102):
ESRRA, APBB2, SRPRA, UBR5, NAP1L1, SEC62, TUBA1A, USP7, IGF1R, XPO5, AAMP, CNOT1, PPP1CB, SORT1, TUBA1B, MARCHF7, SPDL1, ORMDL1, SRSF1, CCNI, SEC31A, GNAS, YWHAB, HCFC1, HNRNPDL,
CHCHD2, HNRNPL, UBA1, PPP3R1, SDHAF2, NRP1, UQCRH, MRRF, INSIG1, NOL11, HUWE1, LRPPRC, PDCD4, CLTC, RAB14, SF3B3, SCD, IPO5, SKP1, PLD3, RPS14, MSI2, RPL36AL, RNF113A, MAGED1,
COPB2, CBX1, CDC25B, IARS1, CCNB1IP1, PSMA2, ECPAS, SNRPB, MAGT1, AARS1, SMG8, WNK1, PTBP3, ENAH, CALM1, RRM1, USP11, COPS2, TUBB, PRPF8, CTSB, NT5DC1, RAB2A, ARCN1, NCKAP1,
GNL2, RPS24, TXNDC15, HIF1A, H3-3A, TCP1, GPD1L, PHGDH, PYGB, IQGAP1, SMG7, DNAJC11, PLEKHB2, GSTK1, RPL19, HPCAL1, NAA50, SPG21, ASPH, MYO1C, FAM120A, NCAPH, APH1A, TIMM8A, STT3B,
ANP32B, SOD1

microRNA: hsa-miR-376b-3p
